Alopecia
Homo sapiens, miEAA, MNDR precursor

microRNAs (552):
hsa-mir-514a-3, hsa-mir-596, hsa-mir-1260a, hsa-mir-376a-2, hsa-mir-302c, hsa-mir-20a, hsa-mir-622, hsa-mir-103a-1, hsa-mir-491, hsa-mir-601, hsa-mir-18a, hsa-mir-181a-1, hsa-mir-637, hsa-mir-1275, hsa-mir-135a-2, hsa-mir-193a, hsa-mir-550b-2, hsa-mir-657, hsa-mir-302a, hsa-mir-502, hsa-mir-548d-1, hsa-mir-26a-1, hsa-mir-516b-1, hsa-mir-20b, hsa-mir-105-1,
hsa-mir-381, hsa-mir-654, hsa-mir-106a, hsa-mir-509-1, hsa-mir-641, hsa-mir-218-1, hsa-mir-19b-1, hsa-mir-329-1, hsa-mir-454, hsa-mir-24-1, hsa-mir-297, hsa-mir-345, hsa-mir-214, hsa-mir-1228, hsa-mir-508, hsa-mir-190a, hsa-mir-648, hsa-mir-18b, hsa-mir-335, hsa-mir-330, hsa-mir-211, hsa-mir-661, hsa-mir-922, hsa-mir-598, hsa-mir-1233-2,
hsa-mir-1471, hsa-mir-551a, hsa-mir-1247, hsa-mir-424, hsa-mir-526a-2, hsa-mir-518b, hsa-mir-221, hsa-mir-374b, hsa-mir-378d-2, hsa-mir-379, hsa-mir-136, hsa-mir-449c, hsa-mir-450a-2, hsa-mir-342, hsa-mir-1302-6, hsa-mir-519a-1, hsa-mir-198, hsa-mir-501, hsa-mir-24-2, hsa-mir-181c, hsa-mir-30a, hsa-mir-15b, hsa-mir-1287, hsa-mir-550b-1, hsa-mir-378i,
hsa-mir-655, hsa-mir-513a-2, hsa-mir-1181, hsa-mir-483, hsa-mir-143, hsa-mir-203a, hsa-mir-146b, hsa-mir-187, hsa-mir-577, hsa-mir-103b-2, hsa-mir-191, hsa-mir-520f, hsa-mir-589, hsa-mir-208b, hsa-mir-153-2, hsa-mir-451b, hsa-mir-383, hsa-mir-23b, hsa-mir-181b-2, hsa-mir-621, hsa-mir-296, hsa-mir-629, hsa-mir-1207, hsa-mir-378c, hsa-mir-92a-2,
hsa-mir-217, hsa-mir-517c, hsa-mir-376a-1, hsa-mir-181d, hsa-mir-92b, hsa-mir-151a, hsa-mir-106b, hsa-mir-523, hsa-mir-99b, hsa-mir-423, hsa-mir-302f, hsa-mir-147b, hsa-mir-377, hsa-mir-506, hsa-mir-320b-1, hsa-mir-591, hsa-mir-140, hsa-mir-152, hsa-mir-874, hsa-mir-1224, hsa-mir-194-1, hsa-mir-323b, hsa-mir-340, hsa-mir-139, hsa-mir-662,
hsa-mir-494, hsa-mir-544a, hsa-mir-527, hsa-mir-509-3, hsa-mir-495, hsa-mir-128-2, hsa-mir-326, hsa-mir-526b, hsa-mir-34b, hsa-mir-195, hsa-mir-433, hsa-mir-744, hsa-mir-328, hsa-mir-1302-3, hsa-mir-583, hsa-mir-610, hsa-mir-633, hsa-mir-3148, hsa-mir-133a-2, hsa-mir-28, hsa-mir-30e, hsa-mir-2110, hsa-mir-224, hsa-mir-128-1, hsa-mir-374a,
hsa-mir-615, hsa-mir-367, hsa-mir-384, hsa-mir-675, hsa-mir-199a-1, hsa-mir-135a-1, hsa-mir-196b, hsa-mir-492, hsa-let-7e, hsa-mir-320d-1, hsa-mir-32, hsa-mir-1302-8, hsa-mir-628, hsa-mir-516a-2, hsa-mir-572, hsa-mir-1246, hsa-let-7a-3, hsa-mir-301b, hsa-mir-507, hsa-mir-493, hsa-mir-223, hsa-mir-411, hsa-mir-449a, hsa-mir-760, hsa-let-7f-2,
hsa-mir-133a-1, hsa-mir-27b, hsa-mir-130b, hsa-mir-141, hsa-mir-941-1, hsa-mir-525, hsa-mir-147a, hsa-mir-185, hsa-mir-190b, hsa-mir-632, hsa-mir-3130-1, hsa-mir-671, hsa-mir-557, hsa-mir-873, hsa-mir-497, hsa-mir-376b, hsa-mir-210, hsa-mir-33b, hsa-mir-409, hsa-mir-34a, hsa-mir-1202, hsa-mir-96, hsa-mir-25, hsa-mir-208a, hsa-mir-125a,
hsa-mir-548a-1, hsa-mir-1297, hsa-mir-1271, hsa-mir-363, hsa-mir-548a-3, hsa-mir-302b, hsa-mir-9-2, hsa-mir-499a, hsa-mir-518a-2, hsa-mir-138-2, hsa-mir-432, hsa-mir-181b-1, hsa-mir-7-3, hsa-mir-337, hsa-mir-630, hsa-mir-524, hsa-mir-16-1, hsa-mir-521-2, hsa-mir-519a-2, hsa-mir-149, hsa-mir-611, hsa-mir-145, hsa-mir-488, hsa-mir-590, hsa-mir-421,
hsa-mir-602, hsa-mir-944, hsa-mir-550a-3, hsa-mir-520e, hsa-mir-635, hsa-mir-650, hsa-mir-122, hsa-mir-603, hsa-mir-324, hsa-mir-4257, hsa-mir-302e, hsa-mir-124-2, hsa-mir-1227, hsa-mir-181a-2, hsa-mir-1285-2, hsa-mir-766, hsa-let-7d, hsa-mir-1245a, hsa-mir-664a, hsa-mir-1233-1, hsa-mir-371a, hsa-mir-1286, hsa-mir-451a, hsa-mir-668, hsa-mir-570,
hsa-let-7b, hsa-mir-3940, hsa-mir-513b, hsa-mir-372, hsa-mir-627, hsa-mir-711, hsa-mir-532, hsa-mir-148b, hsa-mir-513c, hsa-mir-1293, hsa-mir-202, hsa-mir-196a-2, hsa-mir-605, hsa-mir-548c, hsa-let-7c, hsa-mir-29b-2, hsa-mir-619, hsa-mir-518e, hsa-mir-519e, hsa-mir-1302-4, hsa-mir-186, hsa-mir-431, hsa-let-7a-2, hsa-mir-1-1, hsa-mir-599,
hsa-mir-320b-2, hsa-mir-520g, hsa-mir-373, hsa-mir-184, hsa-mir-484, hsa-mir-592, hsa-mir-132, hsa-mir-329-2, hsa-mir-320e, hsa-mir-452, hsa-let-7g, hsa-mir-595, hsa-mir-518a-1, hsa-mir-561, hsa-mir-767, hsa-mir-1302-2, hsa-mir-758, hsa-mir-22, hsa-mir-422a, hsa-mir-126, hsa-mir-105-2, hsa-mir-663b, hsa-mir-129-2, hsa-mir-142, hsa-mir-489,
hsa-mir-196a-1, hsa-mir-708, hsa-mir-183, hsa-mir-369, hsa-mir-7-2, hsa-mir-17, hsa-mir-941-3, hsa-mir-300, hsa-mir-30c-2, hsa-mir-490, hsa-mir-519d, hsa-mir-593, hsa-mir-1302-7, hsa-mir-646, hsa-mir-518f, hsa-mir-544b, hsa-mir-101-2, hsa-mir-1-2, hsa-mir-331, hsa-mir-499b, hsa-mir-125b-2, hsa-mir-769, hsa-mir-101-1, hsa-mir-450a-1, hsa-mir-552,
hsa-mir-885, hsa-mir-1229, hsa-mir-1915, hsa-mir-612, hsa-mir-216b, hsa-mir-146a, hsa-let-7a-1, hsa-mir-1909, hsa-mir-378e, hsa-mir-3163, hsa-mir-30b, hsa-mir-137, hsa-mir-518c, hsa-mir-625, hsa-mir-3186, hsa-mir-515-1, hsa-mir-2355, hsa-mir-567, hsa-mir-933, hsa-mir-515-2, hsa-mir-31, hsa-mir-3179-2, hsa-mir-512-1, hsa-mir-1827, hsa-mir-517a,
hsa-mir-127, hsa-mir-938, hsa-mir-144, hsa-mir-1184-1, hsa-mir-510, hsa-mir-124-3, hsa-mir-1249, hsa-mir-526a-1, hsa-mir-617, hsa-mir-365b, hsa-mir-718, hsa-mir-1245b, hsa-mir-107, hsa-mir-658, hsa-mir-192, hsa-mir-3130-2, hsa-mir-320c-1, hsa-mir-19a, hsa-mir-582, hsa-mir-15a, hsa-mir-29c, hsa-mir-765, hsa-mir-124-1, hsa-mir-378h, hsa-mir-16-2,
hsa-mir-382, hsa-mir-425, hsa-mir-1256, hsa-mir-10b, hsa-mir-301a, hsa-mir-1183, hsa-mir-659, hsa-mir-503, hsa-mir-103b-1, hsa-mir-365a, hsa-mir-498, hsa-mir-575, hsa-mir-34c, hsa-mir-98, hsa-mir-545, hsa-mir-215, hsa-mir-520c, hsa-mir-9-3, hsa-mir-9-1, hsa-mir-4306, hsa-mir-608, hsa-mir-2861, hsa-mir-1972-1, hsa-mir-10a, hsa-mir-550a-2,
hsa-mir-199b, hsa-mir-1302-5, hsa-mir-1285-1, hsa-mir-519b, hsa-mir-26b, hsa-mir-320a, hsa-mir-574, hsa-mir-323a, hsa-mir-320c-2, hsa-mir-194-2, hsa-mir-1303, hsa-mir-616, hsa-mir-200b, hsa-mir-1234, hsa-mir-640, hsa-mir-30c-1, hsa-mir-505, hsa-mir-218-2, hsa-mir-130a, hsa-mir-1299, hsa-mir-1302-1, hsa-mir-1301, hsa-mir-509-2, hsa-mir-193b, hsa-mir-564,
hsa-mir-3179-1, hsa-mir-129-1, hsa-mir-516a-1, hsa-mir-154, hsa-mir-636, hsa-mir-199a-2, hsa-mir-1179, hsa-mir-346, hsa-mir-206, hsa-mir-370, hsa-mir-584, hsa-mir-150, hsa-mir-548a-2, hsa-mir-188, hsa-let-7i, hsa-mir-222, hsa-mir-600, hsa-mir-647, hsa-mir-511, hsa-mir-302d, hsa-mir-19b-2, hsa-mir-95, hsa-mir-512-2, hsa-mir-320d-2, hsa-mir-520h,
hsa-mir-378a, hsa-mir-410, hsa-mir-1305, hsa-mir-504, hsa-mir-26a-2, hsa-mir-522, hsa-mir-100, hsa-mir-155, hsa-mir-1469, hsa-mir-29b-1, hsa-mir-513a-1, hsa-let-7f-1, hsa-mir-520a, hsa-mir-376c, hsa-mir-339, hsa-mir-642b, hsa-mir-148a, hsa-mir-151b, hsa-mir-652, hsa-mir-125b-1, hsa-mir-548d-2, hsa-mir-1323, hsa-mir-1296, hsa-mir-7-1, hsa-mir-200c,
hsa-mir-935, hsa-mir-487b, hsa-mir-487a, hsa-mir-93, hsa-mir-378g, hsa-mir-135b, hsa-mir-1273c, hsa-mir-500b, hsa-mir-514a-2, hsa-mir-3151, hsa-mir-3196, hsa-mir-1266, hsa-mir-27a, hsa-mir-103a-2, hsa-mir-1231, hsa-mir-660, hsa-mir-200a, hsa-mir-638, hsa-mir-516b-2, hsa-mir-29a, hsa-mir-448, hsa-mir-378f, hsa-mir-362, hsa-mir-134, hsa-mir-33a,
hsa-mir-216a, hsa-mir-539, hsa-mir-1236, hsa-mir-182, hsa-mir-30d, hsa-mir-520b, hsa-mir-21, hsa-mir-942, hsa-mir-138-1, hsa-mir-663a, hsa-mir-378b, hsa-mir-378d-1, hsa-mir-99a, hsa-mir-212, hsa-mir-485, hsa-mir-1290, hsa-mir-486-1, hsa-mir-375, hsa-mir-205, hsa-mir-941-4, hsa-mir-338, hsa-mir-23a, hsa-mir-569, hsa-mir-153-1, hsa-mir-521-1,
hsa-mir-429, hsa-mir-542, hsa-mir-299, hsa-mir-3179-3, hsa-mir-92a-1, hsa-mir-197, hsa-mir-624, hsa-mir-204, hsa-mir-133b, hsa-mir-550a-1, hsa-mir-514a-1, hsa-mir-500a, hsa-mir-520d, hsa-mir-298, hsa-mir-361, hsa-mir-1258, hsa-mir-571, hsa-mir-519c, hsa-mir-548b, hsa-mir-449b, hsa-mir-1322, hsa-mir-455, hsa-mir-1180, hsa-mir-642a, hsa-mir-325,
hsa-mir-450b, hsa-mir-614
